STRN3
Homo sapiens, miEAA, miRTarBase mature

microRNAs (47):
- hsa-miR-3187-5p
- hsa-miR-6858-3p
- hsa-miR-548d-3p
- hsa-miR-557
- hsa-miR-6890-3p
- hsa-miR-6879-3p
- hsa-miR-4294
- hsa-miR-7977
- hsa-miR-548ay-3p
- hsa-miR-500a-3p
- hsa-miR-3672
- hsa-miR-4284
- hsa-miR-155-5p
- hsa-miR-6860
- hsa-miR-6864-3p
- hsa-miR-1281
- hsa-miR-215-3p
- hsa-miR-612
- hsa-miR-342-3p
- hsa-miR-4485-5p
- hsa-miR-767-5p
- hsa-miR-142-3p
- hsa-miR-450b-5p
- hsa-miR-383-3p
- hsa-miR-507
- hsa-miR-129-5p
- hsa-miR-548bb-3p
- hsa-miR-125b-5p
- hsa-miR-3926
- hsa-miR-500b-3p
- hsa-miR-593-3p
- hsa-miR-548ac
- hsa-miR-1304-3p
- hsa-miR-3680-3p
- hsa-miR-8055
- hsa-miR-6773-3p
- hsa-miR-548at-3p
- hsa-miR-5003-3p
- hsa-miR-5189-5p
- hsa-miR-1285-3p
- hsa-miR-548z
- hsa-miR-4275
- hsa-miR-6778-3p
- hsa-miR-564
- hsa-miR-2276-3p
- hsa-miR-24-3p
- hsa-miR-548h-3p
